AMG-458
Homo sapiens, Probes & Drugs

Targets (39):
- BLK (BLK proto-oncogene, Src family tyrosine kinase): biochemical pActivity 6.29
- CSF1R (colony stimulating factor 1 receptor): biochemical pActivity 6.62
- KIT (KIT proto-oncogene, receptor tyrosine kinase): biochemical pActivity 5.0
- SRC (SRC proto-oncogene, non-receptor tyrosine kinase): biochemical pActivity 6.0
- AURKB (aurora kinase B): biochemical pActivity 6.0
- MAPK9 (mitogen-activated protein kinase 9): biochemical pActivity 4.0
- MST1R (macrophage stimulating 1 receptor): biochemical pActivity 8.0
- INSR (insulin receptor): biochemical pActivity 6.0
- JAK1 (Janus kinase 1): biochemical pActivity 4.6
- KDR (kinase insert domain receptor): biochemical pActivity 5.61; cellular pActivity 6.16
- RET (ret proto-oncogene): biochemical pActivity 4.6
- LCK (LCK proto-oncogene, Src family tyrosine kinase): biochemical pActivity 6.07
- ABL1 (ABL proto-oncogene 1, non-receptor tyrosine kinase): biochemical pActivity 6.0
- JAK3 (Janus kinase 3): biochemical pActivity 6.0
- TEK (TEK receptor tyrosine kinase): biochemical pActivity 6.0
- FGFR1 (fibroblast growth factor receptor 1): biochemical pActivity 4.6
- PIM1 (Pim-1 proto-oncogene, serine/threonine kinase): biochemical pActivity 4.6
- LYN (LYN proto-oncogene, Src family tyrosine kinase): biochemical pActivity 6.3
- BTK (Bruton tyrosine kinase): biochemical pActivity 6.0
- CDK5R1 (cyclin dependent kinase 5 regulatory subunit 1): biochemical pActivity 4.0
- PRKACA (protein kinase cAMP-activated catalytic subunit alpha): biochemical pActivity 4.0
- IGF1R (insulin like growth factor 1 receptor): biochemical pActivity 5.84
- JAK2 (Janus kinase 2): biochemical pActivity 4.6
- MET (MET proto-oncogene, receptor tyrosine kinase): biochemical pActivity 8.7; cellular pActivity 7.22
- RPS6KA5 (ribosomal protein S6 kinase A5): biochemical pActivity 4.0
- AKT1 (AKT serine/threonine kinase 1): biochemical pActivity 5.0
- AURKA (aurora kinase A): biochemical pActivity 6.0
- CSK (C-terminal Src kinase): biochemical pActivity 6.78
- MAPK14 (mitogen-activated protein kinase 14): biochemical pActivity 4.0
- BMX (BMX non-receptor tyrosine kinase): biochemical pActivity 6.44
- FLT3 (fms related receptor tyrosine kinase 3): biochemical pActivity 6.41
- FGR (FGR proto-oncogene, Src family tyrosine kinase): biochemical pActivity 6.48
- CDK5 (cyclin dependent kinase 5): biochemical pActivity 4.0
- MAPK3 (mitogen-activated protein kinase 3): biochemical pActivity 4.0
- PIM2 (Pim-2 proto-oncogene, serine/threonine kinase): biochemical pActivity 4.6
- FES (FES proto-oncogene, tyrosine kinase): biochemical pActivity 6.15
- ITK (IL2 inducible T cell kinase): biochemical pActivity 7.21
- RPS6KB1 (ribosomal protein S6 kinase B1): biochemical pActivity 4.6
- AKT2 (AKT serine/threonine kinase 2): biochemical pActivity 4.6
